hsa-miR-520c-5p
Homo sapiens, DIANA-TarBase v9

Targets supported by HITS-CLIP (14):
- ZNF443 (zinc finger protein 443)
- CLVS2 (clavesin 2)
- SIPA1L3 (signal induced proliferation associated 1 like 3)
- HDAC4 (histone deacetylase 4)
- PIAS1 (protein inhibitor of activated STAT 1)
- NDUFA1 (NADH:ubiquinone oxidoreductase subunit A1)
- TENM4 (teneurin transmembrane protein 4)
- NLK (nemo like kinase)
- YTHDF1 (YTH N6-methyladenosine RNA binding protein F1)
- PGK1 (phosphoglycerate kinase 1)
- PIGQ (phosphatidylinositol glycan anchor biosynthesis class Q)
- TNKS2 (tankyrase 2)
- SOX11 (SRY-box transcription factor 11)
- PAIP2 (poly(A) binding protein interacting protein 2)

Targets supported by PAR-CLIP (61):
- OGA (O-GlcNAcase)
- CREB1 (cAMP responsive element binding protein 1)
- MAGEA11 (MAGE family member A11)
- TGFBR1 (transforming growth factor beta receptor 1)
- HNRNPA2B1 (heterogeneous nuclear ribonucleoprotein A2/B1)
- SYNJ2 (synaptojanin 2)
- NFYA (nuclear transcription factor Y subunit alpha)
- FYCO1 (FYVE and coiled-coil domain autophagy adaptor 1)
- AFF4 (ALF transcription elongation factor 4)
- GNAQ (G protein subunit alpha q)
- THOC2 (THO complex subunit 2)
- AKT1 (AKT serine/threonine kinase 1)
- ELP4 (elongator acetyltransferase complex subunit 4)
- PPP6R1 (protein phosphatase 6 regulatory subunit 1)
- TFDP2 (transcription factor Dp-2)
- INO80 (INO80 complex ATPase subunit)
- NR1D2 (nuclear receptor subfamily 1 group D member 2)
- ZNF518A (zinc finger protein 518A)
- MGST3 (microsomal glutathione S-transferase 3)
- QSOX2 (quiescin sulfhydryl oxidase 2)
- ZCCHC10 (zinc finger CCHC-type containing 10)
- MMS22L (MMS22 like, DNA repair protein)
- CWC22 (CWC22 spliceosome associated protein)
- GAN (gigaxonin)
- JPH3 (junctophilin 3)
- POLR1C (RNA polymerase I and III subunit C)
- CMC2 (C-X9-C motif containing 2)
- QSER1 (glutamine and serine rich 1)
- FRMD5 (FERM domain containing 5)
- RNF170 (ring finger protein 170)
- RALGPS1 (Ral GEF with PH domain and SH3 binding motif 1)
- RBM28 (RNA binding motif protein 28)
- OCRL (OCRL inositol polyphosphate-5-phosphatase)
- WAPL (WAPL cohesin release factor)
- KCNE5 (potassium voltage-gated channel subfamily E regulatory subunit 5)
- SLC39A1 (solute carrier family 39 member 1)
- TRIM71 (tripartite motif containing 71)
- H4C9 (H4 clustered histone 9)
- PRKDC (protein kinase, DNA-activated, catalytic subunit)
- UBE2Z (ubiquitin conjugating enzyme E2 Z)
- GCN1 (GCN1 activator of EIF2AK4)
- GPR149 (G protein-coupled receptor 149)
- CYFIP2 (cytoplasmic FMR1 interacting protein 2)
- SLC39A14 (solute carrier family 39 member 14)
- DTWD1 (DTW motif tRNA-uridine aminocarboxypropyltransferase 1)
- EPHB1 (EPH receptor B1)
- TRAPPC2L (trafficking protein particle complex subunit 2L)
- NCOA7 (nuclear receptor coactivator 7)
- ZYG11B (zyg-11 family member B, cell cycle regulator)
- MAN1A2 (mannosidase alpha class 1A member 2)
- C6orf62 (chromosome 6 open reading frame 62)
- LUC7L3 (LUC7 like 3 pre-mRNA splicing factor)
- KMT2D (lysine methyltransferase 2D)
- HELZ (helicase with zinc finger)
- TNRC6A (trinucleotide repeat containing adaptor 6A)
- LDHB (lactate dehydrogenase B)
- RIF1 (replication timing regulatory factor 1)
- PIM2 (Pim-2 proto-oncogene, serine/threonine kinase)
- PLSCR1 (phospholipid scramblase 1)
- SLC7A1 (solute carrier family 7 member 1)
- ABL1 (ABL proto-oncogene 1, non-receptor tyrosine kinase)
